Organism: Homo sapiens
Source: Harmonizome dataset HMDB Metabolites of Enzymes
Set type: metabolite
Association: protein-metabolite associations by manual literature curation
Measurement: association by literature curation

Genes (34):
APOE, LIPA, APOA1, MOGAT1, LIPG, SLC27A1, CPT1A, DGAT2, APOA5, CPT1B, APOB, LPL, CETP, CD36, PNLIPRP2, PNLIPRP1, LIPC, PLB1, CPT2, APOA4, PNLIP, PNPLA4, APOC3, CES1, DGAT1,
LIPF, MGLL, MTTP, CEL, MOGAT3, LIPE, PNPLA3, P4HB, MOGAT2

Gene list: TG(18:2(9Z,12Z)/16:0/18:3(6Z,9Z,12Z))
Link: http://www.hmdb.ca/metabolites/HMDB52427
